Organism: Bos taurus
Source: Gene Ontology annotations
Aspect: biological process
Evidence codes: IBA biological aspect of ancestor; IEA electronic annotation; ISS sequence or structural similarity

Genes annotated directly (4):
- XRCC2 (X-ray repair cross complementing 2): involved in, IEA
- RAD51D (RAD51 paralog D): involved in, ISS; IBA
- RAD51 (RAD51 recombinase): involved in, IBA; IEA
- DMC1 (DNA meiotic recombinase 1): involved in, IBA

Further genes annotated to more specific terms (1):
- PSMC3IP (PSMC3 interacting protein)

GO term: DNA strand invasion
The process in which the nucleoprotein complex (composed of the broken single-strand DNA and the recombinase) searches and identifies a region of homology in intact duplex DNA. The broken single-strand DNA displaces the like strand and forms Watson-Crick base pairs with its complement, forming a duplex in which each strand is from one of the two recombining DNA molecules.
Identifier: GO:0042148
Synonyms: Rad51-mediated strand invasion; strand invasion
Parent terms: is a DNA metabolic process; part of DNA recombination
Child terms with annotated genes: meiotic strand invasion (1)
